# uterine benign neoplasm

Organism: Homo sapiens
Source: Harmonizome dataset DISEASES Text-mining Gene-Disease Association Evidence Scores
Set type: disease
Association: gene-disease associations from automated text-mining of biomedical literature
Measurement: association by text-mining

Genes (224):
GNRH1, PGR, HMGA2, MED12, ESR1, RAD51B, IVL, FH, FAM9A, ZSCAN12, NFE2L1, CPXCR1, TSC2, BOD1, KPNA6, CHRAC1, PCNA, COMT, ISOC1, LHFPL3, MAP1LC3C, IGF1, VCAN, DCAF5, TNRC6B,
KLF11, ORC5, ADH1A, COG5, TRIP6, CRABP2, PCP4, CDK19, CALD1, AP1S2, PCOLCE, VBP1, COX6C, SLC7A8, MAPK12, LHFPL6, NXF5, GDF10, CCNG1, KIF5C, TGFB3, FN1, CLEC2A, ESR2, CYP17A1,
TET3, PLAAT3, CYP19A1, RGS7, RB1, CYP1A1, JAZF1, LAMB1, TAF1L, YWHAE, BCL2, TSC1, DNER, MIR363, HNRNPM, SUZ12, SMUG1, GLRA1, FMOD, ARSH, LPP, DLX6, LINC00207, CYP1B1, SPARCL1,
GRIA2, PIK3R3, HMGA1, TAP1, OXTR, MIR217, ADM, NR2F1, CDK2, BET1, RXFP1, MYBL1, YWHAG, POLE, PEPD, IGF2, ETS2, BAX, PTGER3, SERPINB5, GABRE, CRMP1, NCOR2, AHRR, NCBP1,
RXFP2, CCNC, CDK8, BAG6, DLEC1, TP63, PPP2R1A, DNTT, SPTB, MMP3, SMAD2, PLD1, CD34, TRPC4, SKI, TAB1, VAV2, INHBA, RAD51, ACTB, CYP2A13, EDNRA, AGTR2, FLCN, CASP3,
EDN1, TET1, CTNNBIP1, CUX1, DDX53, TP53, MMP1, SHBG, TIMP2, EGR1, TRPM6, ACTG1, ACVR1B, CCNB2, ZYX, COL4A2, PTCH2, MLLT3, TGFB1, SMAD3, NR2F2, S100A1, S100G, SOX18, PTGFR,
PCDH11X, WNT7A, ESM1, BCAN, HSD17B2, CCND1, IL17B, TGFBR2, IFITM1, DCX, FGF2, TNXB, PLD2, HDAC8, TNXA, TXNDC9, DIO2, S100A11, DNMT3A, MIR137, TAF1, PPP1R15A, GJA1, AR, SLC7A5,
LIFR, EXO1, COL2A1, SLC16A1, DPT, CCN4, CYP26A1, COL1A1, CCN2, PTHLH, VEGFA, CAPN6, TIMP1, SLC3A2, CALCRL, MTOR, LAMB3, TRPC3, GRB2, CYGB, MAGEC1, PDGFC, TRPM7, SRC, EBAG9,
MRI1, KCNJ8, SOX4, YARS1, CASP4, MMP2, CCR4, RHAG, TGFA, UBA52, BSG, TRPC1, AKAP13, SEPTIN5, IGFBP6, FOS, EBF1, SPHK1, MCF2, MYF5, MIB1, GFER, HSD17B1, SELENBP1
